Organism: Homo sapiens
Source: Probes & Drugs

Targets (12):
- ALDH1A1 (aldehyde dehydrogenase 1 family member A1): biochemical pActivity 4.95
- ALOX15 (arachidonate 15-lipoxygenase): biochemical pActivity 4.7
- FBXO3 (F-box protein 3): biochemical pActivity 5.45
- FFP: biochemical pActivity 4.62
- HPGD (15-hydroxyprostaglandin dehydrogenase): biochemical pActivity 5.05
- HSD17B10 (hydroxysteroid 17-beta dehydrogenase 10): biochemical pActivity 5.5
- HTT (huntingtin): biochemical pActivity 4.45
- KDM4E (lysine demethylase 4E): biochemical pActivity 4.55
- LMNA (lamin A/C): biochemical pActivity 4.45
- MAPT (microtubule associated protein tau): biochemical pActivity 4.4
- RORC (RAR related orphan receptor C): biochemical pActivity 4.45
- TP53 (tumor protein p53): biochemical pActivity 4.55

Compound: Bis(pyridin-3-yl)-1,2,4,5-tetrazine
